Set: PMC4060771-170289.f1.pdf-317-GSK3A GSK3A
Species: Homo sapiens
Database: Enrichr library Rummagene kinases
Study: PMC4060771
Set type: gene sets mined from supplementary tables of open-access papers
Resource: https://rummagene.com/

Genes (45):
AARSD1, AP2M1, BDH1, BOP1, CASC3, CBX2, CPT2, CSE1L, DDX55, DHX30, DHX57, DKC1, DVL2, FANCE, GTF2IRD1, GTF3A, HILPDA, INTS5, IRF4, JAG2, LIPE, MED20, MTHFD2, MXD1, ODF2,
OSBPL7, PAQR8, PTGES3L-AARSD1, REXO2, RHEBL1, RPS19BP1, SEH1L, SHMT2, SIM2, SLC12A2, SNRNP48, SNTB1, TEAD4, TGIF1, TGIF2, TOP1MT, TPD52L2, UBQLN1, VDAC3, ZNF526
